Organism: Mus musculus
Source: miEAA, GO Annotations indirect mature

microRNAs (18):
- mmu-miR-139-5p
- mmu-miR-146a-3p
- mmu-miR-146a-5p
- mmu-miR-146b-5p
- mmu-miR-1941-5p
- mmu-miR-3069-3p
- mmu-miR-3095-3p
- mmu-miR-3102-3p
- mmu-miR-331-5p
- mmu-miR-34a-3p
- mmu-miR-34a-5p
- mmu-miR-34c-5p
- mmu-miR-377-3p
- mmu-miR-378a-3p
- mmu-miR-380-3p
- mmu-miR-5098
- mmu-miR-511-5p
- mmu-miR-92a-2-5p

microRNA set: negative regulation of extracellular matrix constituent secretion (GO:0003332)
